microRNA set: sphingolipid mediated signaling pathway
Species: Mus musculus
Database: miEAA, miRPathDB GO Biological process mature

microRNAs (1):
- mmu-miR-186-5p
